Organism: Drosophila melanogaster
Source: Alliance of Genome Resources disease annotations
Evidence codes: IEA electronic annotation

Associated genes (2):
- sta (stubarista): implicated via orthology, IEA based on Rpsa (Mmu)
- Tmem43 (Transmembrane protein 43): implicated, CEA (P{UAS-Tmem43.S333P}unspecified) PMID:35869176; CEA (P{UAS-Tmem43.S333E}unspecified) PMID:35869176; CEA (P{UAS-Tmem43.S333I}unspecified) PMID:35869176; 2 more | implicated via orthology, IEA based on TMEM43 (Hsa)

Disease: arrhythmogenic right ventricular dysplasia 5
An arrhythmogenic right ventricular dysplasia that has material basis in heterozygous mutation in the TMEM43 gene on chromosome 3p25.
Identifier: DOID:0110074
Synonyms: arrhythmogenic right ventricular cardiomyopathy 5; ARRHYTHMOGENIC RIGHT VENTRICULAR CARDIOMYOPATHY, TYPE 5; arrhythmogenic right ventricular dysplasia, type 5; ARVC5; ARVD5; familial arrhythmogenic right ventricular dysplasia 5
Parent terms: is a arrhythmogenic right ventricular cardiomyopathy; is a autosomal dominant disease
